Organism: Pseudomonas aeruginosa PAO1
Source: Gene Ontology annotations
Aspect: molecular function
Evidence codes: IEA electronic annotation

Genes annotated directly (1):
- mraY (phospho-N-acetylmuramoyl-pentapeptide-transferase): enables, IEA

GO term: UDP-N-acetylmuramoyl-L-alanyl-D-glutamyl-meso-2,6-diaminopimelyl-D-alanyl-D-alanine:undecaprenyl-phosphate transferase activity
Catalysis of the reaction: di-trans,octa-cis-undecaprenyl phosphate + UDP-N-acetyl-alpha-D-muramoyl-L-alanyl-gamma-D-glutamyl-meso-2,6-diaminopimeloyl-D-alanyl-D-alanine = di-trans-octa-cis-undecaprenyl diphospho-N-acetyl-alpha-D-muramoyl-L-alanyl-D-glutamyl-meso-2,6-diaminopimeloyl-D-alanyl-D-alanine + UMP.
Identifier: GO:0051992
Parent terms: is a phosphotransferase activity, for other substituted phosphate groups
